dorsal-rectal ganglion neuron
Caenorhabditis elegans, Alliance of Genome Resources curated wild-type expression

neuron whose cell body is in the dorsal-rectal ganglion.

Identifier: WBbt:0005801
Parent terms: is a tail neuron; part of dorso-rectal ganglion
Child terms with annotated genes: DVC (56); DVB (53); DVA (80)

Genes expressed here (4):
- pkc-2 (Protein kinase C;Protein kinase C-like 2): (Nematoda Life Stage, northern) PMID:9045693
- kgb-1 (GLH-binding kinase 1): (adult Ce, in situ reporter) PMID:25500773
- gly-2 (Alpha-1,6-mannosylglycoprotein 6-beta-N-acetylglucosaminyltransferase): (Nematoda Life Stage, in situ reporter) PMID:11937505
- nlp-14 (Neuropeptide-Like Protein): (Nematoda Life Stage, in situ reporter) PMID:23577128

Further genes annotated to more specific terms (120):
trp-4 sng-1 srb-16 ten-1 lgc-35 kal-1 gplb-1 dkf-1 oig-1 unc-36 paqr-2 nhr-67 acr-2 cog-1 acr-5 sri-18 unc-103 ceh-100 glr-1 acr-15 hlh-15 unc-25 frpr-18 ari-1.1 sqr-1
snt-1 unc-2 hlh-2 flp-10 npr-10 ace-4 cho-1 frpr-7 dop-1 pros-1 glr-4 lin-11 inx-3 unc-46 cam-1 rskd-1 ceh-41 unc-17 twk-16 nlp-12 twk-40 glr-2 eat-4 alr-1 php-3
ceh-14 ceh-21 inx-7 ceh-74 ceh-58 nmr-1 riok-1 ceh-18 ser-2 nsy-7 ceh-48 srab-4 ceh-89 inx-17 lin-41 inx-11 lim-6 inx-18 ace-3 srd-32 snf-11 unc-3 dop-5 inx-5 ttr-11
npr-6 ceh-63 gpla-1 ceh-82 ceh-39 dop-2 unc-62 gpa-14 flp-11 ceh-30 egl-5 flp-6 phaf-1 dbl-1 fax-1 nob-1 unc-7 ceh-88 egl-6 sem-4 exc-7 unc-9 hlh-14 unc-47 inx-10
nmgp-1 lgc-38 zfh-2 egl-4 zig-5 ceh-1 che-7 inx-13 glr-5 ceh-38 seb-3 srx-113 zag-1 inx-9 frpr-4 ceh-44 ace-2 egl-36 ntc-1 lgc-58
